microRNA set: positive regulation of acrosome reaction (GO:2000344)
Species: Homo sapiens
Database: miEAA, GO Annotations indirect mature

microRNAs (21):
hsa-miR-423-5p, hsa-miR-3937, hsa-miR-223-5p, hsa-miR-30c-5p, hsa-miR-511-3p, hsa-miR-4721, hsa-miR-1268b, hsa-miR-297, hsa-miR-4710, hsa-miR-1268a, hsa-miR-1226-5p, hsa-miR-4325, hsa-miR-6867-5p, hsa-miR-3616-3p, hsa-miR-567, hsa-miR-335-5p, hsa-miR-501-3p, hsa-miR-502-3p, hsa-miR-4511, hsa-miR-7-5p, hsa-miR-542-3p
